# ocellus rhabdomere

Organism: Drosophila melanogaster
Source: Alliance of Genome Resources curated wild-type expression

Rhabdomere of the adult ocellus. In contrast to the ones in the compound eye, it is open on its distal lateral surface.

Genes expressed here (6):
- crb (crumbs): (adult stage, immunohistochemistry) PMID:22608020
- ninaC (neither inactivation nor afterpotential C): (adult stage, immunohistochemistry) PMID:2449973
- Patj (patj): (adult stage, immunohistochemistry) PMID:22608020
- sdt (stardust): (adult stage, immunohistochemistry) PMID:22608020
- shg (shotgun): (adult stage, immunohistochemistry) PMID:22608020
- veli (veli): (adult stage, immunohistochemistry) PMID:22608020

Identifier: FBbt:00004243
Parent terms: is a rhabdomere; part of ocellar retinula cell
